# abnormal copulatory plug deposition

Organism: Mus musculus
Source: Mouse Genome Informatics, Mammalian Phenotype annotations of single-gene genotypes

anomaly in the deposition of a plug of sperm or other gelatinous material into the opening of the vulva by a male at the termination of copulation; probably acts to prevent subsequent matings by other males

Genes whose perturbation gives this phenotype (3):
- Olfm1 (olfactomedin 1): Olfm1<tm1.1Lex>/Olfm1<tm1.1Lex> PMID:26107991
- Oprm1 (opioid receptor, mu 1): Oprm1<tm1Lyu>/Oprm1<tm1Lyu> PMID:9126934; Oprm1<tm1Lyu>/Oprm1<+> PMID:9126934
- Pate4 (prostate and testis expressed 4): Pate4<tm1Osb>/Pate4<tm1Osb> PMID:30452524

Further genes annotated to more specific terms (9):
Afp, Dcaf8, Esr1, Ggt1, Hoxd, Semg1, Six6, Tgm4, Wfs1

Identifier: MP:0030982
Synonyms: abnormal mating plug deposition; abnormal vaginal plug deposition
Parent terms: is a abnormal copulation behavior
Child terms with annotated genes: failure of copulatory plug deposition (6); decreased copulatory plug deposition (5)
